magnesium ion transmembrane transport
Homo sapiens, miEAA, miRPathDB GO Biological process mature

microRNAs (1):
hsa-miR-205-5p
